Curated gene-disease associations, Comparative Toxicogenomics Database
Organism: Homo sapiens
Each line gives the genes, then the name.

CCND2 (PMID 29642246) -> Perisylvian syndrome
TGFB1 (PMID 17199790) -> Peritoneal Fibrosis
C5 (PMID 19284563, 19346296); GSK3B (PMID 16713974); IFNG (PMID 19804847) -> Peritonitis
ERMARD (OMIM 615544); FLNA (PMID 11914408, 9883725); NEDD4L (PMID 27694961) -> Periventricular Nodular Heterotopia
ACOX1 (OMIM 264470) -> Peroxisomal ACYL-COA oxidase deficiency
HSD17B4 (PMID 16385454, 9345094); PIPOX (PMID 10642506) -> Peroxisomal Disorders
DCTN1 (OMIM 168605) -> Perry Syndrome
PON1 (PMID 10373407) -> Persian Gulf Syndrome
CPS1 (PMID 11407344) -> Persistent Fetal Circulation Syndrome
AMH (OMIM 261550); AMHR2 (OMIM 261550) -> Persistent Mullerian duct syndrome
SLC6A4 (PMID 17000009) -> Personality Disorders
PAX6 (OMIM 604229) -> Peters anomaly
DEFA5 (PMID 17934846); STK11 (PMID 26887594) -> Peutz-Jeghers Syndrome
FGFR1 (OMIM 101600); FGFR2 (OMIM 101600) -> Pfeiffer type acrocephalosyndactyly
G6PD (PMID 4125296) -> Phagocyte Bactericidal Dysfunction
ADH1B (PMID 18500343); ADH7 (PMID 18500343) -> Pharyngeal Neoplasms
HPH1 (PMID 22784235); PAH (OMIM 261600); QDPR (PMID 25526675) -> Phenylketonurias
ADM2 (PMID 34434487) -> Phlebitis
CAT (PMID 15309392); PRL (PMID 2554359) -> Phobic Disorders
PCK2 (OMIM 261650) -> Phosphoenolpyruvate Carboxykinase Deficiency, Mitochondrial
PCK1 (OMIM 261680) -> Phosphoenolpyruvate carboxykinase deficiency
PHGDH (OMIM 601815) -> Phosphoglycerate Dehydrogenase Deficiency
PGK1 (OMIM 300653) -> Phosphoglycerate Kinase 1 Deficiency
PRPS1 (OMIM 300661) -> Phosphoribosylpyrophosphate Synthetase Superactivity
PSAT1 (OMIM 610992) -> Phosphoserine Aminotransferase Deficiency
ATF6 (PMID 26029869) -> Photophobia
KLK3 (PMID 22360509) -> Phyllodes Tumor of the Prostate
MAPT (PMID 10604746, 11117542, 11601501, 9641683); PSEN1 (PMID 15122701, 15622541) -> Pick Disease of the Brain
KIT (OMIM 172800) -> Piebaldism
SOX9 (PMID 19234473) -> Pierre Robin Syndrome
COL11A2 (OMIM 184840) -> Pierre Robin syndrome with fetal chondrodysplasia
LAMB2 (PMID 15367484) -> Pierson syndrome
POLA1 (OMIM 301220) -> Pigmentary Disorder, Reticulate, with Systemic Manifestations
PRKAR1A (OMIM 610489) -> Pigmented Nodular Adrenocortical Disease, Primary, 1
PDE11A (OMIM 610475) -> Pigmented Nodular Adrenocortical Disease, Primary, 2
CRB1 (OMIM 172870) -> Pigmented Paravenous Chorioretinal Atrophy
CTNNB1 (OMIM 132600); OVOL1 (PMID 26873447); OVOL2 (PMID 26873447) -> Pilomatrixoma
CNTNAP2 (PMID 19896112); NRXN1 (PMID 19896112); TCF4 (PMID 17436254, 18728071) -> Pitt-Hopkins syndrome
POMC (PMID 16809932); USP8 (PMID 25485838); PPARG (PMID 16809932) -> Pituitary ACTH Hypersecretion
CRH (PMID 12699433, 12699434) -> Pituitary Apoplexy
